# spliceosomal complex

Organism: Mus musculus
Source: Gene Ontology annotations
Aspect: cellular component
Evidence codes: IBA biological aspect of ancestor; IDA direct assay; IEA electronic annotation; IMP mutant phenotype; ISO sequence orthology; ISS sequence or structural similarity; NAS non-traceable author statement

Any of a series of ribonucleoprotein complexes that contain snRNA(s) and small nuclear ribonucleoproteins (snRNPs), and are formed sequentially during the spliceosomal splicing of one or more substrate RNAs, and which also contain the RNA substrate(s) from the initial target RNAs of splicing, the splicing intermediate RNA(s), to the final RNA products. During cis-splicing, the initial target RNA is a single, contiguous RNA transcript, whether mRNA, snoRNA, etc., and the released products are a spliced RNA and an excised intron, generally as a lariat structure. During trans-splicing, there are two initial substrate RNAs, the spliced leader RNA and a pre-mRNA.

Genes annotated directly (30):
- Gpkow (G patch domain and KOW motifs): part of, ISS; IBA; IEA; ISO
- Gemin2 (gem nuclear organelle associated protein 2): part of, IEA
- Srrm1 (serine/arginine repetitive matrix 1): part of, IDA PMID:11555636; IBA; IEA; ISO
- Cwc22 (CWC22 spliceosome-associated protein): part of, ISS; ISO
- Wac (WW domain containing adaptor with coiled-coil): part of, IDA PMID:11827461
- Ddx41 (DEAD box helicase 41): colocalizes with, ISS; IEA; ISO | part of, IBA
- Srsf2 (serine and arginine-rich splicing factor 2): part of, IDA PMID:11827461
- Ctnnbl1 (catenin, beta like 1): part of, NAS PMID:23742842; ISS; IBA; IEA; 1 more
- Bcas2 (BCAS2 pre-mRNA processing factor): part of, NAS PMID:23742842; ISO; IEA
- Pdcd7 (programmed cell death 7): part of, IDA PMID:33660780; ISO
- Prpf19 (pre-mRNA processing factor 19): part of, NAS PMID:23742842; IEA; ISO; ISO PMID:16352598
- Zrsr2-ps1 (zinc finger (CCCH type), RNA binding motif and serine/arginine rich 2, pseudogene 1): part of, IMP PMID:29617656; IBA
- Hnrnpc (heterogeneous nuclear ribonucleoprotein C): part of, ISS; ISO
- Slu7 (SLU7 splicing factor homolog (S. cerevisiae)): part of, ISS; IBA; IEA; ISO
- Cwf19l2 (CWF19 like cell cycle control factor 2): part of, IDA PMID:38889293; IEA; ISO
- Sf3a3 (splicing factor 3a, subunit 3): part of, IEA; IBA; ISO
- Ptbp2 (polypyrimidine tract binding protein 2): part of, IDA PMID:10829067
- Hspa8 (heat shock protein family A (Hsp70) member 8): part of, NAS PMID:23742842
- Lsm4 (LSM4 homolog, U6 small nuclear RNA and mRNA degradation associated): part of, ISO; ISS PMID:10629062
- Khdc4 (KH domain containing 4, pre-mRNA splicing factor): colocalizes with, ISS; IBA; IEA; ISO
- Plrg1 (pleiotropic regulator 1): part of, NAS PMID:23742842; IEA; ISO
- Crnkl1 (crooked neck pre-mRNA splicing factor 1): part of, ISS; IEA; ISO; ISO PMID:12084575
- Cdc5l (cell division cycle 5-like): part of, NAS PMID:23742842; IBA; ISO
- Wbp4 (WW domain binding protein 4): part of, IDA PMID:9724750; IEA
- Bclaf3 (Bclaf1 and Thrap3 family member 3): part of, IDA PMID:37751355
- Rheb (Ras homolog enriched in brain): part of, IDA PMID:11555636
- Api5 (apoptosis inhibitor 5): part of, IDA PMID:11555636
- Prpf18 (pre-mRNA processing factor 18): part of, IEA
- Cwc15 (CWC15 spliceosome-associated protein): part of, NAS PMID:23742842; IEA; ISS; ISO
- Zmat2 (zinc finger, matrin type 2): part of, IEA

Genes annotated directly: part of, IBA (23):
- BC005624 (cDNA sequence BC005624)
- Cirbp (cold inducible RNA binding protein)
- Clns1a (chloride channel, nucleotide-sensitive, 1A)
- Dhx32 (DEAH-box helicase 32 (putative))
- Dhx40 (DEAH-box helicase 40)
- Dnajc17 (DnaJ heat shock protein family (Hsp40) member C17)
- Dqx1 (DEAQ RNA-dependent ATPase)
- Gm7324 (predicted gene 7324)
- Magohb (mago homolog B, exon junction complex core component)
- Nucleolin (nucleolin multifunctional protein)
- Rbm3 (RNA binding motif (RNP1, RRM) protein 3)
- Rbmx (RNA binding motif protein, X chromosome)
- Rbmxl1 (RNA binding motif protein, X-linked like-1)
- Rbmxl2 (RNA binding motif protein, X-linked-like 2)
- Rbmy (RNA binding motif protein, Y chromosome)
- Rbmyf1 (RNA binding motif protein Y-linked family member 1)
- Rbmyf4
- Rbmyf6 (RNA binding motif protein Y-linked family member 6)
- Rbmyf9 (RNA binding motif protein Y-linked family member 9)
- Tra2a (transformer 2 alpha)
- Txnl4b (thioredoxin-like 4B)
- U2af1l4 (U2 small nuclear RNA auxiliary factor 1-like 4)
- Zrsr2 (zinc finger (CCCH type), RNA binding motif and serine/arginine rich 2)

Genes annotated directly: part of, IEA; ISO (65):
Aqr, Bud13, Casc3, Cd2bp2, Cdc40, Cirsr, Cwc25, Cwc27, Ddx23, Ddx39b, Dhx16, Dhx8, Frg1, Isy1, Kin, Lsm3, Lsm5, Lsm8, Nkap, Phf5a, Ppie, Ppil1, Ppil2, Ppil4, Ppwd1,
Prkrip1, Prpf3, Prpf31, Prpf4, Prpf6, Prpf8, Psme3ip1, Rbm22, Rbm42, Rbmx2, Sart1, Scnm1, Sf1, Sf3a1, Sf3b3, Sf3b4, Sf3b5, Sf3b6, Snrnp27, Snrnp35, Snrnp40, Snrnp48, Snrpb, Snrpb2, Snrpc,
Snrpd2, Snrpd3, Snrpe, Snrpf, Snrpg, Snu13, Snw1, Srrm2, Syf2, Usp39, Wdr83, Xab2, Yju2, Zfp830, Zmat5

Genes annotated directly: part of, ISS; IEA; ISO (7):
Hnrnpa1, Hnrnpa2b1, Lsm7, Sf3b2, Snrnp70, Snrpa, Tfip11

Genes annotated directly: part of, ISO (18):
- Cwc22rt3 (CWC22 spliceosome-associated protein, retrotransposed 3)
- Dhx38 (DEAH-box helicase 38)
- Eftud2 (elongation factor Tu GTP binding domain containing 2)
- Eif4a3 (eukaryotic translation initiation factor 4A3)
- Eif4a3l1 (eukaryotic translation initiation factor 4A3 like 1)
- Eif4a3l2 (eukaryotic translation initiation factor 4A3 like 2)
- Hnrnpm (heterogeneous nuclear ribonucleoprotein M)
- Lsm2 (LSM2 homolog, U6 small nuclear RNA and mRNA degradation associated)
- Lsm6 (LSM6 homolog, U6 small nuclear RNA and mRNA degradation associated)
- Rbm8a (RNA binding motif protein 8a)
- Rnf113a1 (ring finger protein 113A1)
- Rnf113a2 (ring finger protein 113A2)
- Sf3a2 (splicing factor 3a, subunit 2)
- Sf3b1 (splicing factor 3b, subunit 1)
- Snrnp25 (small nuclear ribonucleoprotein 25 (U11/U12))
- Snrpd1 (small nuclear ribonucleoprotein D1)
- U2af2 (U2 small nuclear ribonucleoprotein auxiliary factor (U2AF) 2)
- Wdr70 (WD repeat domain 70)

Genes annotated directly: part of, IBA; ISO (4):
Cdc5lrt8 Fam32a Tra2b Cdc5lrt9

Genes annotated directly: part of, IBA; IEA; ISO (9):
- Txnl4a (thioredoxin-like 4A)
- Bud31 (BUD31 homolog)
- Dhx15 (DEAH-box helicase 15)
- Snrpa1 (small nuclear ribonucleoprotein polypeptide A')
- Snrnp200 (small nuclear ribonucleoprotein 200 (U5))
- Magoh (mago homolog, exon junction complex core component)
- U2af1 (U2 small nuclear ribonucleoprotein auxiliary factor (U2AF) 1)
- Cactin (cactin, spliceosome C complex subunit)
- Snip1 (Smad nuclear interacting protein 1)

Shown not to apply (1):
- Prpf19 : part of, IDA PMID:16352598

Further genes annotated to more specific terms (56):
Alyref, Yju2b, Alyreffm3, Zcrb1, Mfap1a, Cript, Adar, Ybx1, Ddx5, Prpf4b, Alyref2, Mtrex, Dhx35, Gcfc2, Pabpc6, Htatsf1, Prpf38b, Cwf19l1, Luc7l2, Pnn, Rbm44, Upf1, Snrpn, Srsf1, Smu1,
Luc7l, Pabpc1, Ppil3, Hnrnph1, Ddx46, Prpf38a, Gpatch1, Hnrnpu, Alyreffm1, Prpf39, Raly, Hnrnpk, Ess2, Prpf40b, Rbm48, Prpf40a, Hnrnpf, Ddx42, Hnrnpr, Syncrip, Mfap1b, Rnpc3, Ccdc12, Zcchc8, Armc7,
Ik, Sde2, Rbm41, Hnrnpa3, Luc7l3, Cenatac

Identifier: GO:0005681
Synonyms: spliceosome complex
Parent terms: is a nuclear protein-containing complex; is a ribonucleoprotein complex
Child terms with annotated genes: U2-type spliceosomal complex (116); U12-type spliceosomal complex (66); supraspliceosomal complex (5); prespliceosome (17); precatalytic spliceosome (73); catalytic step 1 spliceosome (73); catalytic step 2 spliceosome (116); post-mRNA release spliceosomal complex (38); post-spliceosomal complex (44)
